# Malathion

Organism: Homo sapiens
Source: Harmonizome dataset CTD Gene-Chemical Interactions
Set type: chemical
Association: gene-chemical associations by manual literature curation
Measurement: association by literature curation

A diester that is butanedioate substituted by a (dimethoxyphosphorothioyl)sulfanediyl group at position 2. (Chemical Entities of Biological Interest Ontology, CHEBI_6651)

Genes (33):
AR EHBP1 BCHE CAT GSR HRAS CYP3A7 SOD1 TP53 CYP2B6 CLDN5 HSPB2 SLC22A2 CYP3A4 CASP3 CYP3A5 TRPC1 ACHE CASP9 CTSD OCLN MPO CASP8 TRPC4 TJP2
CYP2E1 CYP2C9 ESR1 IFNG CYP1A2 TJP1 SOD2 SLC22A6

Link: http://ctdbase.org/detail.go?type=chem&acc=D008294
